GO term: membrane raft distribution
Species: Sus scrofa
Database: Gene Ontology annotations
Description: The process that establishes the spatial arrangement of membrane rafts within a cellular membrane.
Identifier: GO:0031580
Synonyms: lipid raft distribution
Parent terms: is a membrane raft organization; is a membrane raft localization
Child terms with annotated genes: plasma membrane raft distribution (1)
Aspect: biological process
Evidence codes: IEA electronic annotation; ISS sequence or structural similarity

Genes annotated directly (1):
- NAXE (NAD(P)HX epimerase): involved in, IEA; ISS

Further genes annotated to more specific terms (1):
PTPRC
